Relations of Homo sapiens NOVA1 in curated interaction databases, through Pathway Commons

NOVA1 interacts with APP (BioGRID) [PMID 21832049]; COQ3 (BioGRID) [PMID 26344197]; DDX39A (BioGRID) [PMID 32393512]; FOXB1 (IntAct/BioGRID) [PMID 25609649]; FOXE1 (IntAct/BioGRID) [PMID 25609649]; FOXL1 (IntAct/BioGRID) [PMID 25609649]; FOXP3 (IntAct/BioGRID) [PMID 25609649]; GABRG2 (IntAct) [PMID 27733149]; HTR6 (IntAct/BioGRID) [PMID 30853821]; MAPT (IntAct) [PMID 35063084]; NOVA2 (IntAct/BioGRID) [PMID 28514442, 33961781]; ONECUT1 (BIND) [PMID 14988562]; PCBP1 (IntAct/BioGRID/HPRD) [PMID 16713569]; RPP14 (IntAct/BioGRID) [PMID 21900206]; SMARCC2 (IntAct/HPRD) [PMID 16169070]; SRPK1 (IntAct/BioGRID) [PMID 23602568]; TP53BP1 (IntAct) [PMID 29656893]; TRIM67 (BioGRID) [PMID 36215168]; YPEL5 (BioGRID) [PMID 20580816].